Organism: Homo sapiens
Source: Rat Genome Database disease ontology annotations
Evidence codes: IAGP association of genotype and phenotype

Genes annotated directly (1):
- GRIN2A (glutamate ionotropic receptor NMDA type subunit 2A): IAGP from ClinVar PMID:28492532

Disease: Rolandic Epilepsy, Mental Retardation, and Speech Dyspraxia, Autosomal Dominant
Identifier: DOID:9007175
Synonyms: ADRESD; RESDAD
Parent terms: is a apraxia; is a intellectual disability; is a benign epilepsy with centrotemporal spikes
